Organism: Homo sapiens
Source: Harmonizome dataset TISSUES Text-mining Tissue Protein Expression Evidence Scores
Set type: tissue
Association: protein-tissue associations from automated text-mining of biomedical literature
Measurement: association by text-mining

Genes (411):
FBF1, RPTOR, SHH, SCEL, SHKBP1, CORT, CSN1S1, TMEM132D, WNT7A, MC1R, SLC50A1, RDH11, GGA2, RMND5A, EDARADD, PGGT1B, GGA1, EDA2R, TNC, TYR, NOG, BMP4, WNT6, KIAA0586, BMP2,
MSX2, CHD1, HOXC12, CMC1, IK, GGA3, PIGY, MSX1, TRIM36, MGAM, ELL, PPP1R15B, ZNF174, NCAM1, RALY, HOXD4, TYRP1, FLG, MTF2, MLPH, PCDH18, WNT3A, RALGAPA1, SLC24A5, LSM4,
SOBP, UFM1, CWC15, HOXC6, GBX1, SMAD5-AS1, TRDN, RHOV, FGF4, NBPF1, PMEL, SPEF2, WNT11, ITGA3, LRRFIP1, NAP1L4, FZD6, HHEX, WNT1, PLAG1, PHF20, ALB, CRNN, KRT75, SDC3,
LAP3, PDSS2, EDAR, CHRD, MNX1, FGF10, XG, EPHB2, EN1, ITGB1, EPHB3, ADAMTS20, PCDH7, LORICRIN, PCDH9, NHLH2, EPHA4, RAB17, PCDH17, TCHH, HOXD13, BMP7, LAPTM4B, TGM6, ADAM12,
KRTAP11-1, RHOU, NOTCH1, RBM4, VARS1, TGFB2, HOXC13, AHR, FN1, ADH6, TLE3, CDH1, ANP32A, FST, PRSS58, MITF, H1-3, SERPINB6, SPRY1, SOSTDC1, FGF1, RAB3D, THUMPD1, LDLRAD4, PCDH10,
WNT9A, DLL1, DEAF1, RGN, ADAM23, MFRP, KRT15, MN1, POMC, TGM5, CUTA, ZP2, TLE4, HES4, SZRD1, FGF8, FGFR1, CYP1A1, FZD10, TLE5, ADAM19, RPGRIP1L, SPRY4, FGF20, GDF7,
INS, COL14A1, PFAS, HTR2C, RARS1, TBX4, TNFRSF19, DUOXA1, FOXE1, TPRG1L, ALPI, DKK2, CLEC3A, ADAM22, F2, SOX18, SAR1A, SLC45A2, HOXD11, CLEC2B, CLEC10A, CNTN1, ADAM28, PAX1, WRNIP1,
HOXC8, IGFBP1, KCNK6, HES1, PON3, EPHA1, MRC1, SLC25A3, G6PC1, GYPC, AKR7A2, NMUR2, TWIST2, ITM2B, HOXA11, PALLD, RPL13A, PTCH1, WNT5A, COIL, WNT3, HTR1B, EPHA5, MTRR, CD4,
FGFR2, CEBPB, METTL13, PCDH8, PAF1, RAD21, ATP6V0A2, BMP5, A2M, HHAT, ASIC2, GBX2, ADAM9, PCDH11Y, SLC35B1, USH2A, FSCN1, MTAP, LMX1A, CAT, PCSK2, C4A, PCDH11X, ACKR1, LYZ,
NR3C1, EPHA7, EPHA3, GADD45G, GSTA2, SEMA6C, PRDM1, SLURP1, MYH7, GNMT, PHF12, NFE2L2, SEMA4D, GCLC, NBPF10, IGLV2-8, APBB1, S100A10, ZFY, TAT, BOC, SERPINA6, EDN3, PRLR, INSR,
PCSK1, MANBA, RRM2, CADM1, LEPROTL1, DCC, FGA, MUC3A, MGMT, NFIC, NFIX, FTO, BHLHE40, HNF1A, EPHX1, NFIB, BHLHE41, NFIA, JUN, AKT1, FASN, SLC25A11, GCSH, ATIC, ARNT,
EIF4EBP1, BHMT, ACOT12, MPG, LEPROT, DEPP1, GCK, C1QTNF9, SLC30A1, GSTA3, ACSM3, ASXL2, FOXO1, UGT1A8, CYP3A4, CASP3, OPN3, LGALS4, SLC39A7, UBR2, SLC25A10, IGF1, ACTG1, PSMC6, SLC39A5,
GSTA4, PPARA, USF2, GSTA1, FGF21, GSTA5, CFI, UGT1A7, FOXM1, UGT1A10, UGT1A5, UGT1A4, ANGPTL4, TUBA1A, DHDH, UGT1A9, PC, NFE2L1, KAT6A, CYP1A2, SREBF1, MTOR, EBP, PCK2, PCK1,
PPARGC1A, IRS2, UGT1A1, PPP1R3C, CREB3L3, TRPC1, ABCD3, UGT1A3, GCLM, JAK2, MAPK8, GSS, FOXP2, CDSN, GK, FBP1, CREB1, GAS2, IGFBP3, G6PC3, PRDX5, UBR1, MBL2, DNPH1, DUSP4,
FOS, IRS1, SGK3, CYP2B6, RPS6, HNF4A, PFKFB2, SLC39A8, SLC39A14, NF1, PARP1, SPX, STAT3, ZHX2, ACTB, MAP2K1, TEF, CALM2, CALM3, NALF2, CALM1, EGR1, STIM1, HDAC3, USF1,
ESR1, DECR1, SOCS2, ZFP36, KEAP1, STAT5B, NUPR1, INSIG1, CEBPD, CARM1, ABCB4, GHR, DNASE1, KSR1, ITGA2, SELENOS, GAS1, ART1, SQLE, HNRNPU, TNF, HPX, MMP10, CHD4, ATP5PO,
CCNG1, CRYZ, H6PD, G6PD, NIT1, SIX5, MAPK9, PDE3B, DLK1, TRAF2, SDS

Gene set: feather
Any of the light horny epidermal outgrowths that form the external covering of the body of birds and that consist of a shaft bearing on each side a series of barbs which bear barbules which in turn bear barbicels commonly ending in hooked hamuli and interlocking with the barbules of an adjacent barb to link the barbs into a continuous vane. (BRENDA Tissue and Enzyme Source Ontology, BTO_0000447)
